Organism: Danio rerio
Source: Gene Ontology annotations
Aspect: molecular function
Evidence codes: IBA biological aspect of ancestor; IEA electronic annotation

Genes annotated directly (1):
- stt3b (STT3 oligosaccharyltransferase complex catalytic subunit B): enables, IEA; IBA

GO term: dolichyl-diphosphooligosaccharide-protein glycotransferase activity
Catalysis of the reaction: dolichyl diphosphooligosaccharide + protein L-asparagine = dolichyl diphosphate + a glycoprotein with the oligosaccharide chain attached by glycosylamine linkage to protein L-asparagine.
Identifier: GO:0004579
Synonyms: asparagine N-glycosyltransferase activity; dolichyl-diphosphooligosaccharide-protein glycosyltransferase activity; dolichyl-diphosphooligosaccharide:protein-L-asparagine oligopolysaccharidotransferase activity; dolichyldiphosphooligosaccharide-protein glycosyltransferase activity; dolichyldiphosphooligosaccharide-protein oligosaccharyltransferase activity; dolichyldiphosphoryloligosaccharide-protein oligosaccharyltransferase activity
Parent terms: is a oligosaccharyl transferase activity
